Gene set: NO10
Species: Homo sapiens
Database: Harmonizome dataset DepMap CRISPR Gene Dependency
Description: Glioblastoma cell line (Cancer Dependency Map)
Link: https://depmap.org/portal/cell_line/ACH-001605
Set type: cell line
Association: gene-cell line associations by sensitivity of cell line to gene knockdown
Measurement: relative cell proliferation

Genes (682):
EDN1, PRSS53, SCLT1, ARHGEF12, LOX, PTPN12, ZNF843, LRBA, FAM149A, MAT2B, FAM8A1, PXDC1, IPCEF1, SERPINB9, LY86, ADRA2C, KRTAP19-4, KRTAP19-5, GNPAT, RNASE6, ZNF200, WRNIP1, LGALS8, PLA2G2E, SMOX,
SOX13, VKORC1, RWDD2B, SLCO2A1, SLC66A1, KRTAP21-2, APOD, COX6A2, PRSS36, COPS7A, ACOT13, IL12A, ANKRD13C, TIFAB, AKT3, PSD3, RAB15, TMEM14B, STX1B, IL13RA2, KIF13A, FCGR3A, NPR3, MPEG1, SLC22A23,
MVB12B, FOXC1, C9orf152, SLC17A5, PRL, IMPG1, BCL7C, TRIM60, GPR171, ARHGDIB, SYNJ2BP, CDYL, CLRN3, RUFY1, BOD1L2, MMP9, POTED, SYCP2L, HDGFL1, RHBDL2, MS4A12, RUSF1, TOR3A, CBR4, GPX2,
COL3A1, IGFBP1, FBXL19, METAP1D, PRKD1, OMG, ALDH4A1, CTF1, HSD3B7, ITGAM, LRSAM1, TERF2IP, RP9, AGPAT5, ORAI3, CMC4, MCUR1, GKN2, NUDT12, EIF4G3, SNX9, LIPF, PRSS8, ZNF578, ZNF224,
ZNF257, GLRX, FBXO7, CLEC2A, CHURC1, ZNF267, PHKG2, MYZAP, AP1S2, KRTAP19-7, PRSS37, HEATR9, TBC1D4, MRM1, SERPINA3, TBC1D7, AVPR1B, SLC26A5, PARK7, EVI2A, SLITRK3, NHERF4, NMNAT3, FMO3, PGBD1,
NPHP3, TCN1, POLM, CHUK, FOXQ1, LPO, POLK, BTN3A3, PSG3, PICALM, TLR3, FBXO48, CCDC167, CREBZF, EXPH5, EEF1E1, PARP4, ARHGAP10, HLA-DPA1, BMP4, ARHGAP8, BAX, CXCR4, RPL39L, NLGN1,
FAS, BBS7, BDNF, PPIP5K2, CFAP251, FAM216B, ZNF780B, NCAM2, TMEM207, FAM9C, HRG, CGAS, CUL5, ZNF646, FLCN, TMEM35A, AHSP, HMGN4, TMEM88, TEDDM1, LMOD2, LRAT, SLC25A14, ABCG5, MAN2C1,
PSG1, DEFB115, PRRT4, SOFU1, ATG4A, CCNY, KHDC1L, RIMS4, PLEKHA1, PARD6A, PYDC1, CIROZ, SYT14, IL2, ZNF177, MLF1, PLXNB2, C1orf159, GPATCH2L, LARP1B, SLC17A3, KLF11, PCDHA2, LSR, RAD51AP1,
CLEC4E, CD99L2, PIKFYVE, ADAMTSL5, MFGE8, CHAD, RNF144B, APBB3, CMC2, KIF17, TMEM170B, OFD1, B4GALNT2, EFHD2, ARL14EP, ELF2, HID1, FSBP, PANK2, KIFC1, GRAMD4, FNDC8, RNF183, GMPR, IL40,
BCL10, GALNT9, NHLRC1, AP3M1, ZCCHC10, FKBP14, ZNF829, PTPRB, HOOK3, SLC5A2, SOX4, RMND5B, APAF1, TAS2R19, DCDC2, OPN1SW, S100A11, CCDC90B, BEX2, PTH1R, BCKDK, ANKRD65, TNFRSF10C, APPL2, PEX10,
ATG12, IKBKG, ECI2, NUAK2, IL23R, CLEC3B, MCOLN2, RGS7, IAPP, ZNF571, TMEM70, EVI5, MFF, PRKAR1A, LAMTOR1, CATSPERT, TUBB2B, ABL2, HIVEP1, RPS6KA3, APOBEC3H, EFEMP1, GNG4, PTPRZ1, RNF13,
MTHFR, EPN1, GPR173, HFE, NALCN, TM4SF4, OTULIN, IKBKB, CARD16, TLR8, NANOGNB, CREB3L4, MRC2, ZNF212, INPP5K, SYNRG, EXOG, LY6G5B, ADCY8, ACOX1, CDK20, SCGB2A1, HELLS, IL15RA, ZZZ3,
CD109, ERCC5, UBE2D1, KPNA4, CYREN, REXO1, CD302, MITD1, RAMP3, KMT2E, B3GAT2, GNAT2, PAQR5, KAT14, PDGFC, DOK6, KRTAP5-5, NEUROG2, FHIT, FPGT, ADH5, MACIR, RNF150, PHF13, FMNL2,
ALDH5A1, FBXO33, RBMXL3, CFAP119, SIRT5, PAFAH1B2, PSAPL1, DAP, SLC15A1, FAM227B, MUC20, SEL1L, BCL2L12, ZNF416, TMED6, CCDC63, SENP5, FAM169A, SYNGAP1, S100A14, SNCG, CCDC27, LCE4A, RANBP9, BOD1,
PDLIM2, GAL3ST2, ELL2, AADAT, ITGAX, BSPRY, HCK, GBGT1, FBXL22, SUMO1, NOXRED1, TTC9, TTPAL, ANKRD34A, LDHC, TCEAL8, BAZ2B, ALOX5, NRN1, PDIA3, DCLRE1C, C12orf57, ARID3B, FOXF2, ADGRB3,
KHDRBS1, SNRK, GNGT1, ANKRD37, NDUFAF2, CITED2, GPR84, GNG3, PPP1R12C, FABP1, RBFOX1, CD164L2, TPRG1L, CDC25B, MMAA, HEMK1, ARHGEF37, MON2, DCAF4, TET1, ESCO2, SIGLEC8, BPIFB1, CD300LF, THAP5,
WFIKKN2, C20orf144, KDM6B, NUDT19, PITPNB, ZFP14, AHDC1, EIF4ENIF1, TLL1, CLIC1, SPEF1, LYSMD3, CIBAR2, ZNF730, D2HGDH, P2RY1, SCIMP, FAABTP, VSNL1, CLIC4, PNPLA1, COL28A1, TMEM192, TRAPPC13, MS4A6A,
IL17C, MYOC, PPM1J, BPIFB6, SOCS3, DUSP22, ABITRAM, GPATCH3, KLHDC4, NTPCR, FAT1, ADAMTS1, HNRNPAB, DEK, CMC1, DQX1, C21orf140, LYZL6, TEX35, ZNF322, RND2, MYH2, PYCR1, EGLN1, PANK3,
ENGASE, C11orf42, SCGB1D4, CIMIP7, EPS15, ARPP21, CNTNAP2, RNF212, PCDHB6, ITGA9, DHX35, CDHR1, ZNF821, FBN2, CLOCK, PRSS3, RNF31, ACP6, MNMIP1, TM9SF3, KLHL28, CNGA2, RIMS1, FZD2, FCSK,
CDSN, C5orf24, BLOC1S6, ARID4B, FUS, FGF13, SEC24A, GLYATL1, CPNE9, VPS39, BPHL, CDIP1, E2F3, TRAPPC2L, TMEM59L, KRTAP19-8, MEIOB, CLK1, ADAD1, ALG5, ENAH, P2RY12, CYTL1, DHRS11, OSMR,
METTL5, KRTAP5-1, CBX1, GPR101, LAMP5, TTC23, ODR4, PHRF1, IFT80, RBP4, BET1, HTR6, AGA, MORN1, PYCARD, MORN3, ST6GALNAC5, GRN, KLHL18, ELOVL2, DCP2, FRMD7, CDK3, RHEX, GMFB,
DERL2, RPH3A, TRIM72, SVBP, TRIM10, TRABD, TIGD2, SEC22A, HINT2, ATAD3C, CD36, CLDN2, FXYD3, CTXN2, NT5C3A, SLC25A33, GFOD1, VEGFC, ALG10B, COL1A1, RAB2A, SCHIP1, GLRX3, ANKRD11, DDX19A,
UBE2F, RNF7, CIRSR, PFN2, DUS4L, MATN3, RNF11, MAP4, WWC2, TMEM52, ZFAND2A, TMEM216, TSPAN8, SUPT7L, YOD1, ZNF235, SERAC1, OXT, ABCB9, LRRC2, KRT12, KLHL3, ARL2BP, ING2, ABRACL,
SMURF2, DHRS13, KIAA1191, GABBR1, MTUS2, STAC3, LPAR1, RAD18, EXOC2, HAGH, KRTAP9-9, CYP27C1, GRAMD1A, MAP7D3, SLF2, C11orf86, B3GAT3, PGBDF, GFUS, BCAR3, OSBPL8, PKIG, NAA16, ANG, PLXNC1,
CLUH, MYDGF, C9orf43, RIDA, LETM2, EBPL, SMAP1, CAMK2N1, POLB, ACSF3, COL19A1, ADGRV1, RHOF, PRM1, HSD11B1L, MYO6, PEBP1, XPNPEP1, PEX1, PPIB, PTPRA, PTTG2, SAXO6, DIPK1C, ARHGEF10L,
CROCC, MDGA2, SLC25A38, AFTPH, ALDH7A1, CYP2D6, CEMIP2, TBC1D22B, RPRD2, HAS2, KRCC1, ZNF415, CRCT1, NOX3, ECHDC2, CLDN25, PARPBP, CTSS, CPSF7, CA9, FBN3, MRS2, WDR45B, MAP3K7, NEB,
KLF9, TTC24, IWS1, RSRC1, FCER1A, SLC30A2, TPMT, FAM167A, RAD23A, RFC1, DCPH1, MEIG1, FNDC3B, PEX11B, DYNLT4, RBM7, ABCB1, EPM2AIP1, C1orf52, PPM1H, RNF148, NGLY1, MEAK7, INTU, CATSPER2,
ALCAM, BECN1, TMEM179B, AUP1, CERS5, TRIM68, STX8
